imidazolonepropionase activity (GO:0050480)
Homo sapiens, miEAA, GO Annotations indirect mature

microRNAs (2):
- hsa-miR-335-5p
- hsa-miR-1-3p
